# PMC6902440 F2

Organism: Homo sapiens
Source: Enrichr library PFOCR Pathways 2023
Set type: genes read from a pathway figure of a published paper
Resource: https://pfocr.wikipathways.org/

Genes (9):
- APC (APC regulator of Wnt signaling pathway)
- LRP6 (LDL receptor related protein 6)
- SMAD2 (SMAD family member 2)
- LRP5 (LDL receptor related protein 5)
- DKK1 (dickkopf Wnt signaling pathway inhibitor 1)
- SMAD4 (SMAD family member 4)
- TAFAZZIN (tafazzin, phospholipid-lysophospholipid transacylase)
- TGFB1 (transforming growth factor beta 1)
- SMAD3 (SMAD family member 3)

Study: PMC6902440
